peripheral nervous system myelin maintenance (GO:0032287)
Rattus norvegicus, miEAA, GO Annotations indirect mature

microRNAs (1):
- rno-miR-1-3p
